Organism: Caenorhabditis elegans
Source: WormEnrichr library Phenotype AutoRIF
Set type: genes linked to the term through PubMed papers that mention both

Genes (30):
pod-2, vab-7, mog-4, bus-18, spon-1, pod-1, mog-2, spe-9, spd-1, lin-22, mog-3, spe-42, ipla-1, let-99, spe-4, cyn-4, mec-7, gpa-16, acl-9, ser-5, acl-8, mog-5, aph-2, goa-1, fem-3,
mog-1, acs-7, gpr-1, mec-12, F46C5.9

Gene set: cell position defective
